microRNA set: positive regulation of cytokine-mediated signaling pathway (GO:0001961)
Species: Homo sapiens
Database: miEAA, GO Annotations indirect mature

microRNAs (122):
- hsa-miR-4728-5p
- hsa-miR-541-3p
- hsa-miR-2115-5p
- hsa-miR-10b-5p
- hsa-miR-192-5p
- hsa-miR-1343-3p
- hsa-miR-3192-3p
- hsa-miR-124-3p
- hsa-miR-4674
- hsa-miR-1343-5p
- hsa-miR-3163
- hsa-miR-5685
- hsa-miR-1321
- hsa-miR-300
- hsa-miR-21-3p
- hsa-miR-6826-3p
- hsa-miR-130b-5p
- hsa-miR-193b-3p
- hsa-miR-5009-3p
- hsa-miR-513b-3p
- hsa-miR-6803-5p
- hsa-miR-4756-5p
- hsa-miR-5699-3p
- hsa-miR-6870-5p
- hsa-miR-4518
- hsa-miR-34a-5p
- hsa-miR-1304-3p
- hsa-miR-4716-3p
- hsa-miR-6783-3p
- hsa-miR-6766-5p
- hsa-miR-3943
- hsa-miR-4764-3p
- hsa-miR-222-3p
- hsa-miR-17-5p
- hsa-miR-4323
- hsa-miR-181c-5p
- hsa-miR-339-5p
- hsa-miR-608
- hsa-miR-7-5p
- hsa-miR-149-3p
- hsa-miR-376b-3p
- hsa-miR-203a-3p
- hsa-miR-6817-3p
- hsa-miR-6873-3p
- hsa-miR-939-5p
- hsa-miR-1-3p
- hsa-miR-4421
- hsa-miR-593-3p
- hsa-miR-4690-3p
- hsa-miR-24-3p
- hsa-miR-3691-3p
- hsa-miR-545-3p
- hsa-miR-6842-5p
- hsa-miR-6742-3p
- hsa-miR-16-5p
- hsa-miR-375-3p
- hsa-miR-654-5p
- hsa-miR-6852-5p
- hsa-miR-4539
- hsa-miR-335-5p
- hsa-miR-6769a-3p
- hsa-miR-4684-5p
- hsa-miR-874-5p
- hsa-miR-6847-5p
- hsa-miR-744-5p
- hsa-miR-4293
- hsa-miR-652-5p
- hsa-miR-4257
- hsa-miR-1266-5p
- hsa-miR-7110-5p
- hsa-miR-6751-5p
- hsa-miR-5008-5p
- hsa-miR-3908
- hsa-miR-511-3p
- hsa-miR-211-3p
- hsa-miR-10a-5p
- hsa-miR-7110-3p
- hsa-miR-552-5p
- hsa-miR-4635
- hsa-miR-4437
- hsa-miR-939-3p
- hsa-miR-376a-3p
- hsa-miR-6818-3p
- hsa-miR-4668-3p
- hsa-miR-7111-5p
- hsa-miR-6732-3p
- hsa-miR-155-5p
- hsa-miR-1285-5p
- hsa-miR-122-5p
- hsa-miR-4441
- hsa-miR-484
- hsa-miR-6754-5p
- hsa-miR-6794-5p
- hsa-miR-4762-3p
- hsa-miR-6895-3p
- hsa-miR-637
- hsa-miR-381-3p
- hsa-miR-4723-5p
- hsa-miR-122b-3p
- hsa-miR-215-5p
- hsa-miR-4753-3p
- hsa-miR-431-5p
- hsa-miR-26b-5p
- hsa-miR-6827-5p
- hsa-miR-6835-5p
- hsa-miR-6883-5p
- hsa-miR-302c-5p
- hsa-miR-299-5p
- hsa-miR-6887-3p
- hsa-miR-5699-5p
- hsa-miR-34c-5p
- hsa-miR-6756-5p
- hsa-miR-4651
- hsa-miR-6795-3p
- hsa-miR-548c-3p
- hsa-miR-3177-5p
- hsa-miR-6785-5p
- hsa-miR-6752-5p
- hsa-miR-6793-3p
- hsa-miR-4739
- hsa-miR-4270
- hsa-miR-5698
